# GPR161

Organism: Homo sapiens
Source: Enrichr library BioPlex 2017
Set type: proteins that physically interact with the named protein or belong to its complex
Resource: http://bioplex.hms.harvard.edu/

Genes (15):
- JPH1 (junctophilin 1)
- PRKAR1A (protein kinase cAMP-dependent type I regulatory subunit alpha)
- LMBR1 (limb development membrane protein 1)
- PRKACG (protein kinase cAMP-activated catalytic subunit gamma)
- UBE2Q1 (ubiquitin conjugating enzyme E2 Q1)
- PRKACA (protein kinase cAMP-activated catalytic subunit alpha)
- BTRC (beta-transducin repeat containing E3 ubiquitin protein ligase)
- FBXW11 (F-box and WD repeat domain containing 11)
- GOLGA5 (golgin A5)
- GNB4 (G protein subunit beta 4)
- RTN4 (reticulon 4)
- USP12 (ubiquitin specific peptidase 12)
- ATP2B2 (ATPase plasma membrane Ca2+ transporting 2)
- PRKAR1B (protein kinase cAMP-dependent type I regulatory subunit beta)
- PRKACB (protein kinase cAMP-activated catalytic subunit beta)
